GO term: N-acylneuraminate cytidylyltransferase activity
Species: Mus musculus
Database: Gene Ontology annotations
Description: Catalysis of the reaction: CTP + N-acylneuraminate = diphosphate + CMP-N-acylneuraminate.
Identifier: GO:0008781
Synonyms: CTP:N-acylneuraminate cytidylyltransferase activity
Parent terms: is a cytidylyltransferase activity
Aspect: molecular function
Evidence codes: IBA biological aspect of ancestor; IDA direct assay; IEA electronic annotation; ISO sequence orthology; ISS sequence or structural similarity

Genes annotated directly (1):
- Cmas (cytidine monophospho-N-acetylneuraminic acid synthetase): enables, IDA PMID:11479279; IDA (occurs in nucleoplasm) PMID:11893746; IDA PMID:19666032; IDA PMID:9689047; 5 more
